GO term: protein domain specific binding
Species: Xenopus tropicalis
Database: Gene Ontology annotations
Description: Binding to a specific domain of a protein.
Identifier: GO:0019904
Synonyms: protein domain-specific binding
Parent terms: is a protein binding
Child terms with annotated genes: SH3 domain binding (3); PDZ domain binding (2); LIM domain binding (2); LRR domain binding (1); death domain binding (2); POU domain binding (5); TIR domain binding (1); L27 domain binding (1)
Aspect: molecular function
Evidence codes: IEA electronic annotation

Genes annotated directly: enables, IEA (12):
foxa2, foxa4, m6pr, foxa1, cdc5l, arfip1, ica1, arfip2, dll3, abl1, pick1, enah

Further genes annotated to more specific terms (17):
clcn3, cradd, evl, ldb1, ldb2, lin7c, lnx2, LOC105946425, lrrfip2, myd88, nfkbiz, pou2af1, pou2af2, pou2af3, sh3bp5, vasp, XB5965586
